Organism: Homo sapiens
Source: miEAA, NPInter mature

microRNAs (30):
hsa-miR-34a-3p hsa-miR-217-5p hsa-miR-296-3p hsa-miR-520f-3p hsa-miR-33a-3p hsa-miR-212-5p hsa-miR-154-3p hsa-miR-449a hsa-miR-34c-5p hsa-miR-33b-3p hsa-miR-186-3p hsa-miR-7153-5p hsa-miR-6884-5p hsa-miR-371a-3p hsa-miR-146b-5p hsa-miR-146a-3p hsa-miR-410-3p hsa-miR-449b-3p hsa-miR-188-3p hsa-miR-485-3p hsa-miR-199b-5p hsa-miR-4306 hsa-miR-199a-5p hsa-miR-340-5p hsa-miR-1251-5p
hsa-miR-328-3p hsa-miR-4644 hsa-miR-185-3p hsa-miR-6866-3p hsa-miR-487a-3p

microRNA set: U3
